Disease: Polyglucosan Body Myopathy 1 with or without Immunodeficiency
Species: Rattus norvegicus
Database: Rat Genome Database disease ontology annotations
Description: An autosomal recessive disorder characterized by onset in childhood of progressive proximal muscle weakness, resulting in difficulties in ambulation. (OMIM)
Identifier: DOID:9007616
Synonyms: PBMEI; PGBM1; polyglucosan body myopathy-1; POLYGLUCOSAN BODY MYOPATHY, EARLY-ONSET, WITH OR WITHOUT IMMUNODEFICIENCY; POLYGLUCOSAN BODY MYOPATHY TYPE 1; RBCK1-RELATED CONDITION
Parent terms: is a glycogen storage disease; is a Muscle Weakness
Evidence codes: ISO sequence orthology

Genes annotated directly (1):
- Rbck1 (RANBP2-type and C3HC4-type zinc finger containing 1): ISO from OMIM; ISO from ClinVar PMID:16199547
